Pan troglodytes: curated Gene Ontology annotations (part 4 of 7)
Source: UniProt-GOA
Evidence codes: EXP inferred from experiment; IDA direct assay; IPI physical interaction; ISS sequence or structural similarity; NAS non-traceable author statement; ND no data

zonula adherens (cellular component, GO:0005915)
- ACTN1: located in, ISS
- VCL: located in, ISS

2-oxoglutarate metabolic process (biological process, GO:0006103)
- GOT1: involved in, ISS

ATP biosynthetic process (biological process, GO:0006754)
- TGFB1: involved in, ISS

BMP signaling pathway (biological process, GO:0030509)
- MEGF8: involved in, ISS (results in morphogenesis of ophthalmic nerve)

CD4-positive, alpha-beta T cell costimulation (biological process, GO:0035783)
- CD81: involved in, ISS

CD8-positive, gamma-delta intraepithelial T cell differentiation (biological process, GO:0002305)
- KLRC1: involved in, ISS

CXCL12-activated CXCR4 signaling pathway (biological process, GO:0038160)
- CXCR4: involved in, ISS

DNA damage response (biological process, GO:0006974)
- MYC: involved in, ISS

DNA damage response, signal transduction by p53 class mediator (biological process, GO:0030330)
- ATRX: involved in, ISS

DNA geometric change (biological process, GO:0032392)
- HMGB3: involved in, ISS
- HMGB2: involved in, ISS

DNA repair (biological process, GO:0006281)
- CHRNA4: involved in, ISS
- APEX1: involved in, ISS

DNA replication checkpoint signaling (biological process, GO:0000076)
- MDC1: involved in, ISS

DNA topological change (biological process, GO:0006265)
- HMGB2: involved in, ISS

ERK1 and ERK2 cascade (biological process, GO:0070371)
- SOX9: involved in, ISS

Fc receptor mediated inhibitory signaling pathway (biological process, GO:0002774)
- LIRa: involved in, ISS

G protein-coupled acetylcholine receptor signaling pathway (biological process, GO:0007213)
- GNA11: involved in, ISS (occurs in pinealocyte)
- CHRM2: involved in, ISS
- CHRM3: involved in, ISS
- CHRM1 (Muscarinic acetylcholine receptor): involved in, ISS (occurs in pinealocyte)
- GNAQ: involved in, ISS (occurs in pinealocyte)

G protein-coupled opioid receptor signaling pathway (biological process, GO:0038003)
- OPRM1: involved in, ISS

G protein-coupled receptor signaling pathway (biological process, GO:0007186)
- GPR15: involved in, ISS
- FSHB: involved in, ISS
- HRH1: involved in, ISS

G protein-coupled receptor signaling pathway, coupled to cyclic nucleotide second messenger (biological process, GO:0007187)
- ANXA1: involved in, ISS

G1/S transition of mitotic cell cycle (biological process, GO:0000082)
- MYC: involved in, ISS

GABA catabolic process (biological process, GO:0009450)
- ALDH5A1: involved in, ISS

GABA shunt (biological process, GO:0006540)
- GAD1: involved in, ISS

GDP-L-fucose metabolic process (biological process, GO:0046368)
- FUT8: involved in, ISS

GMP catabolic process (biological process, GO:0046038)
- HPRT1: involved in, ISS

IMP metabolic process (biological process, GO:0046040)
- HPRT1: involved in, ISS

Lewis x epitope biosynthetic process (biological process, GO:0106402)
- FUT9: involved in, ISS
- FUT4: involved in, ISS

MAPK cascade (biological process, GO:0000165)
- MYC: involved in, ISS
- MOS: involved in, ISS

N-acetylneuraminate metabolic process (biological process, GO:0006054)
- ST3GAL1: involved in, ISS

N-glycan processing (biological process, GO:0006491)
- FUT9: involved in, ISS
- ST8SIA3: involved in, ISS

N-terminal protein amino acid acetylation (biological process, GO:0006474)
- AANAT: involved in, ISS

RNA polymerase II promoter clearance (biological process, GO:0001111)
- PPP1R10: involved in, ISS

Rab protein signal transduction (biological process, GO:0032482)
- GDI1: involved in, ISS

Rap protein signal transduction (biological process, GO:0032486)
- RAP1B: involved in, ISS

Rho protein signal transduction (biological process, GO:0007266)
- ADGRG1: involved in, ISS

Rho-activating G protein-coupled receptor signaling pathway (biological process, GO:0160221)
- ADGRG1: involved in, ISS

S-shaped body morphogenesis (biological process, GO:0072050)
- LHX1: involved in, ISS

Sertoli cell differentiation (biological process, GO:0060008)
- SOX9: involved in, ISS

T cell activation via T cell receptor contact with antigen bound to MHC molecule on antigen presenting cell (biological process, GO:0002291)
- TYROBP: involved in, ISS

T cell apoptotic process (biological process, GO:0070231)
- RIPK1: involved in, ISS

T cell chemotaxis (biological process, GO:0010818)
- CCL3: involved in, ISS

T cell costimulation (biological process, GO:0031295)
- CAV1: involved in, ISS

T cell differentiation (biological process, GO:0030217)
- LEP: involved in, ISS
- CD4: involved in, ISS PMID:1533274

T cell differentiation in thymus (biological process, GO:0033077)
- FADD: involved in, ISS
- RIPK3: involved in, ISS

T cell homeostasis (biological process, GO:0043029)
- FADD: involved in, ISS
- RIPK3: involved in, ISS

T cell mediated cytotoxicity (biological process, GO:0001913)
- EMP2: involved in, ISS

T cell proliferation involved in immune response (biological process, GO:0002309)
- LIRa: involved in, ISS

T cell selection (biological process, GO:0045058)
- CD4: involved in, ISS PMID:9551897

[2Fe-2S] cluster assembly (biological process, GO:0044571)
- NDUFAB1: involved in, ISS

absorption of visible light (biological process, GO:0016038)
- OPN1SW: involved in, ISS
- RHO (Rhodopsin): involved in, ISS

acetylcholine receptor signaling pathway (biological process, GO:0095500)
- CHRNA4: involved in, ISS

actin cytoskeleton organization (biological process, GO:0030036)
- ANXA1: involved in, ISS

actin filament capping (biological process, GO:0051693)
- GSN: involved in, ISS

actin filament organization (biological process, GO:0007015)
- EMP2: involved in, ISS

actin filament polymerization (biological process, GO:0030041)
- GSN: involved in, ISS
- ANG: involved in, ISS

actin filament severing (biological process, GO:0051014)
- GSN: involved in, ISS

actin-mediated cell contraction (biological process, GO:0070252)
- EMP2: involved in, ISS

activation of innate immune response (biological process, GO:0002218)
- TRIM5: involved in, ISS

activation of protein kinase B activity (biological process, GO:0032148)
- PPIA: involved in, ISS

activation of protein kinase C activity (biological process, GO:1990051)
- LEP: involved in, ISS

activin receptor signaling pathway (biological process, GO:0032924)
- TGFBR1: involved in, ISS

acute-phase response (biological process, GO:0006953)
- AHSG (Alpha-2-HS-glycoprotein): involved in, ISS

adenosine metabolic process (biological process, GO:0046085)
- ACP3: involved in, ISS

adenylate cyclase-activating G protein-coupled receptor signaling pathway (biological process, GO:0007189)
- TAAR5: involved in, ISS
- TAAR6: involved in, ISS

adenylate cyclase-activating serotonin receptor signaling pathway (biological process, GO:0007192)
- HTR6: involved in, ISS

adenylate cyclase-inhibiting G protein-coupled acetylcholine receptor signaling pathway (biological process, GO:0007197)
- CHRM2: involved in, ISS
- OPRM1: involved in, ISS

adenylate cyclase-inhibiting G protein-coupled receptor signaling pathway (biological process, GO:0007193)
- MRGPRX2: involved in, ISS
- HTR1E: involved in, ISS
- HTR1F: involved in, ISS
- OPRM1: involved in, ISS
- CXCR4: involved in, ISS

adenylate cyclase-inhibiting dopamine receptor signaling pathway (biological process, GO:0007195)
- DRD3: involved in, ISS

adenylate cyclase-inhibiting serotonin receptor signaling pathway (biological process, GO:0007198)
- HTR1B: involved in, ISS
- HTR1A: involved in, ISS

adenylate cyclase-modulating G protein-coupled receptor signaling pathway (biological process, GO:0007188)
- CNR1: involved in, ISS
- PTGER4: involved in, ISS

adrenal gland development (biological process, GO:0030325)
- NR0B1: involved in, ISS

adult feeding behavior (biological process, GO:0008343)
- LEP: involved in, ISS

adult locomotory behavior (biological process, GO:0008344)
- APP: involved in, ISS

alternative mRNA splicing, via spliceosome (biological process, GO:0000380)
- DDX5: involved in, ISS

ammonium transmembrane transport (biological process, GO:0072488)
- RHAG: involved in, ISS
- RHCG: involved in, ISS
- RHBG: involved in, ISS

amyloid fibril formation (biological process, GO:1990000)
- RIPK3: involved in, ISS (happens during necroptotic process)
- RIPK1: involved in, ISS (happens during necroptotic process)

anatomical structure formation involved in morphogenesis (biological process, GO:0048646)
- LHX1: involved in, ISS

anatomical structure morphogenesis (biological process, GO:0009653)
- LHX1: involved in, ISS

androgen receptor signaling pathway (biological process, GO:0030521)
- DDX5: involved in, ISS
- AR: involved in, ISS

angiogenesis (biological process, GO:0001525)
- GPR15: involved in, ISS
- ANG: involved in, ISS
- ADGRG1: involved in, ISS

angiotensin maturation (biological process, GO:0002003)
- ACE: involved in, ISS

anterior/posterior axis specification (biological process, GO:0009948)
- LHX1: involved in, ISS

anterior/posterior pattern specification (biological process, GO:0009952)
- LHX1: involved in, ISS

antibacterial humoral response (biological process, GO:0019731)
- RNASE4: involved in, ISS

antibacterial innate immune response (biological process, GO:0140367)
- DEFB136: involved in, ISS

antifungal innate immune response (biological process, GO:0061760)
- DEFB4A: involved in, ISS
- DEFB136: involved in, ISS

antigen processing and presentation, endogenous lipid antigen via MHC class Ib (biological process, GO:0048006)
- CD1D: involved in, ISS

antimicrobial humoral immune response mediated by antimicrobial peptide (biological process, GO:0061844)
- DEFB4A: involved in, ISS
- DEFA5: involved in, ISS

antiviral innate immune response (biological process, GO:0140374)
- APOBEC3G: involved in, IDA PMID:16378963

apoptotic cell clearance (biological process, GO:0043277)
- TYROBP: involved in, ISS

apoptotic process (biological process, GO:0006915)
- EMP2: involved in, ISS
- FADD: involved in, ISS
- IFI6: involved in, ISS
- RIPK1: involved in, ISS
- CASP8: involved in, ISS
- PPIA: involved in, ISS

arachidonate metabolic process (biological process, GO:0019369)
- GPX1: involved in, ISS

aspartate metabolic process (biological process, GO:0006531)
- GOT1: involved in, ISS

astrocyte cell migration (biological process, GO:0043615)
- CCL3: involved in, ISS

auditory receptor cell stereocilium organization (biological process, GO:0060088)
- SOD1: involved in, ISS

autophagosome assembly (biological process, GO:0000045)
- ATG13: involved in, ISS

autophagy (biological process, GO:0006914)
- GBA1: involved in, ISS

axo-dendritic transport (biological process, GO:0008088)
- APP: involved in, ISS

axon midline choice point recognition (biological process, GO:0016199)
- APP: involved in, ISS

axonogenesis (biological process, GO:0007409)
- APP: involved in, ISS
- PAK3: involved in, ISS

behavioral fear response (biological process, GO:0001662)
- HTR2C: involved in, ISS
- ALS2: involved in, ISS
- HTR1A: involved in, ISS

behavioral response to nicotine (biological process, GO:0035095)
- CHRNA6: involved in, ISS
- CHRNA4: involved in, ISS

bicarbonate transport (biological process, GO:0015701)
- CFTR: involved in, ISS

biological_process (biological process, GO:0008150)
- DSCR10: involved in, ND

bleb assembly (biological process, GO:0032060)
- EMP2: involved in, ISS

blood coagulation (biological process, GO:0007596)
- F9: involved in, ISS

blood vessel endothelial cell migration (biological process, GO:0043534)
- EMP2: involved in, ISS

bone growth (biological process, GO:0098868)
- LEP: involved in, ISS

bone resorption (biological process, GO:0045453)
- TPP1: involved in, ISS

bradykinin catabolic process (biological process, GO:0010815)
- ACE: involved in, ISS

brain development (biological process, GO:0007420)
- BGLAP: involved in, ISS
- NDUFS4: involved in, ISS
- CDK5RAP2: involved in, ISS

branched-chain alpha-keto acid decarboxylation to branched-chain acyl-CoA (biological process, GO:0120552)
- BCKDHA: involved in, ISS

branching involved in ureteric bud morphogenesis (biological process, GO:0001658)
- FGF2: involved in, ISS

cGMP catabolic process (biological process, GO:0046069)
- PDE9A: involved in, ISS

cGMP metabolic process (biological process, GO:0046068)
- PDE9A: involved in, ISS

calcium ion transmembrane import into cytosol (biological process, GO:0097553)
- GRIN2A: involved in, ISS

calcium ion transport (biological process, GO:0006816)
- CCL3: involved in, ISS

calcium-dependent cell-cell adhesion (biological process, GO:0016339)
- SELL: involved in, ISS
- CDH17: involved in, ISS

calcium-mediated signaling (biological process, GO:0019722)
- CCL3: involved in, ISS
- DEFB1: involved in, ISS

carbohydrate derivative biosynthetic process (biological process, GO:1901137)
- FUT3: involved in, ISS

cardiac epithelial to mesenchymal transition (biological process, GO:0060317)
- TGFB2: involved in, ISS
- TGFBR1: involved in, ISS

cardiac muscle cell proliferation (biological process, GO:0060038)
- TGFB2: involved in, ISS

cardioblast differentiation (biological process, GO:0010002)
- TGFB2: involved in, ISS

cardiolipin acyl-chain remodeling (biological process, GO:0035965)
- TAFAZZIN: involved in, ISS

cardiolipin metabolic process (biological process, GO:0032048)
- TAFAZZIN: involved in, ISS

cartilage condensation (biological process, GO:0001502)
- SOX9: involved in, ISS

cartilage development (biological process, GO:0051216)
- SOX9: involved in, ISS

catecholamine catabolic process (biological process, GO:0042424)
- TOMT: involved in, ISS

caudate nucleus development (biological process, GO:0021757)
- FOXP2: involved in, ISS

caveola assembly (biological process, GO:0070836)
- EMP2: NOT involved in, ISS
- CAV2: involved in, ISS PMID:12633858

cell activation (biological process, GO:0001775)
- CCL3: involved in, ISS

cell adhesion (biological process, GO:0007155)
- EMP2: involved in, ISS
- IBSP: involved in, ISS
- ADGRG1: involved in, ISS

cell adhesion molecule production (biological process, GO:0060352)
- PPIA: involved in, ISS

cell fate specification (biological process, GO:0001708)
- SOX9: involved in, ISS

cell junction assembly (biological process, GO:0034329)
- OPHN1: involved in, ISS

cell migration (biological process, GO:0016477)
- MRGPRX2: involved in, ISS
- TGFB2: involved in, ISS
- ADGRG1: involved in, ISS

cell migration involved in gastrulation (biological process, GO:0042074)
- GPC3: involved in, ISS

cell morphogenesis (biological process, GO:0000902)
- TGFB2: involved in, ISS

cell proliferation involved in kidney development (biological process, GO:0072111)
- GPC3: involved in, ISS

cell-cell junction assembly (biological process, GO:0007043)
- PKP4: involved in, ISS
- FLCN: involved in, ISS

cell-cell junction organization (biological process, GO:0045216)
- TGFB2: involved in, ISS
- TGFB3: involved in, ISS
- TGFB1: involved in, ISS

cell-cell recognition (biological process, GO:0009988)
- PCDHB6: involved in, ISS
- PCDHA7: involved in, ISS

cell-cell signaling (biological process, GO:0007267)
- LHX1: involved in, ISS
- CCL3: involved in, ISS

cell-matrix adhesion (biological process, GO:0007160)
- EMP2: involved in, ISS

cellular response to BMP stimulus (biological process, GO:0071773)
- SOX9: involved in, ISS

cellular response to UV-A (biological process, GO:0071492)
- OPN1SW: involved in, ISS

cellular response to alkaloid (biological process, GO:0071312)
- HTR1B: involved in, ISS

cellular response to cAMP (biological process, GO:0071320)
- CFTR: involved in, ISS
- AANAT: involved in, ISS
- RAP1B: involved in, ISS

cellular response to cytokine stimulus (biological process, GO:0071345)
- CXCR4: involved in, ISS

cellular response to diacyl bacterial lipopeptide (biological process, GO:0071726)
- TLR2: involved in, ISS

cellular response to epidermal growth factor stimulus (biological process, GO:0071364)
- EEF1A1: involved in, ISS
- SOX9: involved in, ISS

cellular response to fibroblast growth factor stimulus (biological process, GO:0044344)
- DSTYK: involved in, ISS

cellular response to forskolin (biological process, GO:1904322)
- CFTR: involved in, ISS

cellular response to glucocorticoid stimulus (biological process, GO:0071385)
- ANXA1: involved in, ISS

cellular response to growth factor stimulus (biological process, GO:0071363)
- IBSP: involved in, ISS

cellular response to heparin (biological process, GO:0071504)
- SOX9: involved in, ISS

cellular response to histamine (biological process, GO:0071420)
- HRH1: involved in, ISS

cellular response to hydroxyurea (biological process, GO:0072711)
- ATRX: involved in, ISS

cellular response to hypoxia (biological process, GO:0071456)
- NGB: involved in, ISS

cellular response to insulin stimulus (biological process, GO:0032869)
- BGLAP: involved in, ISS

cellular response to interleukin-1 (biological process, GO:0071347)
- RBMX: involved in, ISS

cellular response to interleukin-6 (biological process, GO:0071354)
- ST3GAL6: involved in, ISS

cellular response to leptin stimulus (biological process, GO:0044320)
- LEP: involved in, ISS

cellular response to lipopolysaccharide (biological process, GO:0071222)
- NOD2: involved in, ISS
- VIM: involved in, ISS
- NFKBIL1: involved in, ISS

cellular response to low-density lipoprotein particle stimulus (biological process, GO:0071404)
- CD81: involved in, ISS

cellular response to mechanical stimulus (biological process, GO:0071260)
- SOX9: involved in, ISS

cellular response to muramyl dipeptide (biological process, GO:0071225)
- NOD2: involved in, ISS
- VIM: involved in, ISS

cellular response to oxidative stress (biological process, GO:0034599)
- PPARGC1A: involved in, ISS
- PPIA: involved in, ISS

cellular response to oxygen levels (biological process, GO:0071453)
- NDUFS2: involved in, ISS

cellular response to sodium arsenite (biological process, GO:1903936)
- HNRNPA1: involved in, ISS

cellular response to sodium dodecyl sulfate (biological process, GO:0072707)
- ZNF16: involved in, ISS

cellular response to starvation (biological process, GO:0009267)
- FNIP1: involved in, ISS

cellular response to transforming growth factor beta stimulus (biological process, GO:0071560)
- TGFB1: involved in, ISS

cellular response to triacyl bacterial lipopeptide (biological process, GO:0071727)
- TLR2: involved in, ISS

cellular response to tumor necrosis factor (biological process, GO:0071356)
- ASAH1: involved in, ISS

cellular response to virus (biological process, GO:0098586)
- IFI6: involved in, ISS

cellular response to xenobiotic stimulus (biological process, GO:0071466)
- HTR1B: involved in, ISS

central nervous system development (biological process, GO:0007417)
- C2AH2orf40: involved in, ISS PMID:21349154
- ALDH5A1: involved in, ISS

centriole elongation (biological process, GO:0061511)
- CPAP: involved in, ISS

centriole replication (biological process, GO:0007099)
- CPAP: involved in, ISS

centrosome cycle (biological process, GO:0007098)
- CDK5RAP2: involved in, ISS

centrosome duplication (biological process, GO:0051298)
- BRCA2: involved in, ISS

ceramide biosynthetic process (biological process, GO:0046513)
- ASAH1: involved in, ISS

ceramide catabolic process (biological process, GO:0046514)
- ASAH1: involved in, ISS

ceramide metabolic process (biological process, GO:0006672)
- FUT5: involved in, ISS

cerebellar Purkinje cell differentiation (biological process, GO:0021702)
- LHX1: involved in, ISS

cerebellar Purkinje cell-granule cell precursor cell signaling (biological process, GO:0021937)
- LHX1: involved in, ISS

cerebellum development (biological process, GO:0021549)
- LHX1: involved in, ISS

cerebral cortex cell migration (biological process, GO:0021795)
- HTR6: involved in, ISS

cerebral cortex radial glia-guided migration (biological process, GO:0021801)
- ADGRG1: involved in, ISS

cervix development (biological process, GO:0060067)
- LHX1: involved in, ISS

chemotaxis (biological process, GO:0006935)
- DEFB4A: involved in, ISS
- CCL3: involved in, ISS

chloride transmembrane transport (biological process, GO:1902476)
- CFTR: involved in, ISS

cholesterol efflux (biological process, GO:0033344)
- APOE: involved in, ISS
- NPC2: involved in, ISS

cholesterol metabolic process (biological process, GO:0008203)
- GBA1: involved in, ISS

cholesterol transport (biological process, GO:0030301)
- NPC2: involved in, ISS

chondrocyte development (biological process, GO:0002063)
- BMPR1B (Serine/threonine-protein kinase receptor): involved in, ISS

chondrocyte differentiation (biological process, GO:0002062)
- SOX9: involved in, ISS
- TGFB1: involved in, ISS

chondrocyte differentiation involved in endochondral bone morphogenesis (biological process, GO:0003413)
- SOX9: involved in, ISS

chondrocyte hypertrophy (biological process, GO:0003415)
- SOX9: involved in, ISS

chondroitin sulfate proteoglycan biosynthetic process (biological process, GO:0050650)
- XYLT1: involved in, ISS
- XYLT2: involved in, ISS

chromatin organization (biological process, GO:0006325)
- MOS: involved in, ISS (happens during female meiosis II)
- ATRX: involved in, ISS

chromatin remodeling (biological process, GO:0006338)
- MYC: involved in, ISS
- SOX9: involved in, ISS

chromosome organization (biological process, GO:0051276)
- MYC: involved in, ISS

chromosome segregation (biological process, GO:0007059)
- CDK5RAP2: involved in, ISS

chylomicron remnant clearance (biological process, GO:0034382)
- APOE: involved in, ISS

cilium assembly (biological process, GO:0060271)
- G2HGU0: involved in, ISS (results in morphogenesis of sperm flagellum)
- SEPTIN7: involved in, ISS

cilium movement (biological process, GO:0003341)
- DNAAF4: involved in, ISS

circadian rhythm (biological process, GO:0007623)
- AANAT: involved in, ISS
- NDUFA9: involved in, ISS

circulatory system development (biological process, GO:0072359)
- CRB2 (Protein crumbs homolog 2): involved in, ISS (happens during gastrulation)

cochlea morphogenesis (biological process, GO:0090103)
- SOX9: involved in, ISS

cognition (biological process, GO:0050890)
- BGLAP: involved in, ISS
- TAAR5: involved in, ISS
- CHRNA4: involved in, ISS
- APP: acts upstream of or within, ISS

collagen fibril organization (biological process, GO:0030199)
- TGFB2: involved in, ISS

collagen-activated tyrosine kinase receptor signaling pathway (biological process, GO:0038063)
- DDR1: involved in, ISS

collateral sprouting in absence of injury (biological process, GO:0048669)
- APP: involved in, ISS

comma-shaped body morphogenesis (biological process, GO:0072049)
- LHX1: involved in, ISS

complement activation (biological process, GO:0006956)
- C6: involved in, ISS

complement activation, GZMK pathway (biological process, GO:0160257)
- C6: involved in, ISS
- C2: involved in, ISS

complement activation, alternative pathway (biological process, GO:0006957)
- CFB: involved in, ISS

complement activation, classical pathway (biological process, GO:0006958)
- C1R: involved in, ISS
- C2: involved in, ISS

complement activation, lectin pathway (biological process, GO:0001867)
- C2: involved in, ISS

coronary vasculature development (biological process, GO:0060976)
- GPC3: involved in, ISS

cytoplasmic microtubule organization (biological process, GO:0031122)
- CRIPT: involved in, ISS

cytoplasmic stress granule assembly (biological process, GO:0034063)
- ANG: involved in, ISS

cytoskeleton organization (biological process, GO:0007010)
- KRT25: involved in, ISS
- CCL3: involved in, ISS

defense response to Gram-negative bacterium (biological process, GO:0050829)
- DEFB118: involved in, ISS
- DEFB4A: involved in, ISS
- HMGB2: involved in, ISS
- DEFA5: involved in, ISS
- DEFB136: involved in, ISS
- DEFB1: involved in, ISS

defense response to Gram-positive bacterium (biological process, GO:0050830)
- DEFB118: involved in, ISS
- MYD88: involved in, ISS
- DEFB4A: involved in, ISS
- HMGB2: involved in, ISS
- DEFA5: involved in, ISS
- DEFB136: involved in, ISS
- DEFB1: involved in, ISS
- PPP1R11: involved in, ISS

defense response to bacterium (biological process, GO:0042742)
- NOD2: involved in, ISS

defense response to fungus (biological process, GO:0050832)
- DEFB4A: involved in, ISS

defense response to virus (biological process, GO:0051607)
- MYD88: involved in, ISS
- IFI6: involved in, ISS
- APOBEC3G: involved in, ISS
- LIRa: involved in, ISS

dendrite development (biological process, GO:0016358)
- APP: involved in, ISS
- PAK3: involved in, ISS

dendrite morphogenesis (biological process, GO:0048813)
- LRP4: involved in, ISS

dendritic spine morphogenesis (biological process, GO:0060997)
- PAK3: involved in, ISS

detection of hypoxia (biological process, GO:0070483)
- TGFB3: involved in, ISS

determination of digestive tract left/right asymmetry (biological process, GO:0071907)
- MEGF8: involved in, ISS

determination of heart left/right asymmetry (biological process, GO:0061371)
- MEGF8: involved in, ISS

determination of left/right symmetry (biological process, GO:0007368)
- DNAAF4: involved in, ISS

dorsal spinal cord interneuron posterior axon guidance (biological process, GO:0097379)
- LHX1: involved in, ISS

dorsal/ventral pattern formation (biological process, GO:0009953)
- LHX1: involved in, ISS

double-strand break repair (biological process, GO:0006302)
- BRCA2: involved in, ISS

early endosome to late endosome transport (biological process, GO:0045022)
- EMP2: involved in, ISS

ectoderm formation (biological process, GO:0001705)
- LHX1: involved in, ISS

embryo implantation (biological process, GO:0007566)
- EMP2: involved in, ISS
- SOD1: involved in, ISS

embryonic digestive tract development (biological process, GO:0048566)
- TGFB2: involved in, ISS

embryonic heart tube left/right pattern formation (biological process, GO:0060971)
- MEGF8: involved in, ISS

embryonic heart tube morphogenesis (biological process, GO:0003143)
- MEGF8: involved in, ISS

embryonic limb morphogenesis (biological process, GO:0030326)
- MEGF8: involved in, ISS

embryonic pattern specification (biological process, GO:0009880)
- LHX1: involved in, ISS

embryonic process involved in female pregnancy (biological process, GO:0060136)
- EMP2: involved in, ISS

embryonic retina morphogenesis in camera-type eye (biological process, GO:0060059)
- LHX1: involved in, ISS

embryonic skeletal system development (biological process, GO:0048706)
- DEAF1 (Deformed epidermal autoregulatory factor 1 homolog): involved in, ISS
- XYLT1: involved in, ISS

embryonic skeletal system morphogenesis (biological process, GO:0048704)
- MEGF8: involved in, ISS

embryonic viscerocranium morphogenesis (biological process, GO:0048703)
- LHX1: involved in, ISS

endocardial cushion morphogenesis (biological process, GO:0003203)
- SOX9: involved in, ISS

endochondral bone morphogenesis (biological process, GO:0060350)
- BMPR2 (receptor protein serine/threonine kinase): involved in, ISS
- BMPR1B: involved in, ISS

endocytosis (biological process, GO:0006897)
- APP: involved in, ISS

endoderm formation (biological process, GO:0001706)
- LHX1: involved in, ISS

endoplasmic reticulum organization (biological process, GO:0007029)
- CAV2: involved in, ISS

endoplasmic reticulum to Golgi vesicle-mediated transport (biological process, GO:0006888)
- CD81: involved in, ISS

endosomal transport (biological process, GO:0016197)
- ALS2: involved in, ISS

endosome to plasma membrane protein transport (biological process, GO:0099638)
- G2HGS7: involved in, ISS (happens during ruffle organization)

endothelial cell activation (biological process, GO:0042118)
- TGFBR1: involved in, ISS
- PPIA: involved in, ISS

energy homeostasis (biological process, GO:0097009)
- PPARGC1A: involved in, ISS
- MCHR1: involved in, ISS
- FLCN: involved in, ISS

engulfment of apoptotic cell (biological process, GO:0043652)
- XKR8: involved in, ISS

entrainment of circadian clock (biological process, GO:0009649)
- GNA11: involved in, ISS (occurs in pinealocyte)
- CHRM1: involved in, ISS (occurs in pinealocyte)
- GNAQ: involved in, ISS (occurs in pinealocyte)

eosinophil chemotaxis (biological process, GO:0048245)
- CCL3: involved in, ISS

eosinophil degranulation (biological process, GO:0043308)
- CCL3: involved in, ISS

epidermal growth factor receptor signaling pathway (biological process, GO:0007173)
- SOX9: involved in, ISS

epigenetic regulation of gene expression (biological process, GO:0040029)
- H1-8: involved in, ISS

epithelial cell differentiation (biological process, GO:0030855)
- TGFB2: acts upstream of, ISS

epithelial cell proliferation involved in prostatic bud elongation (biological process, GO:0060517)
- SOX9: involved in, ISS

epithelial to mesenchymal transition (biological process, GO:0001837)
- TGFB2: involved in, ISS
- DDX5: involved in, ISS
- SOX9: involved in, ISS

epithelium development (biological process, GO:0060429)
- LHX1: involved in, ISS

establishment of endothelial barrier (biological process, GO:0061028)
- RAP1B: involved in, ISS

establishment of epithelial cell apical/basal polarity (biological process, GO:0045198)
- OPHN1: involved in, ISS

establishment of meiotic spindle orientation (biological process, GO:0051296)
- MOS: involved in, ISS (happens during female meiosis I)

establishment of mitotic spindle orientation (biological process, GO:0000132)
- CDK5RAP2: involved in, ISS

estrogen receptor signaling pathway (biological process, GO:0030520)
- DDX5: involved in, ISS

execution phase of apoptosis (biological process, GO:0097194)
- CASP8: involved in, ISS

exocytosis (biological process, GO:0006887)
- CCL3: involved in, ISS
- PRSS12: involved in, ISS

exploration behavior (biological process, GO:0035640)
- HTR1A: involved in, ISS

extracellular matrix assembly (biological process, GO:0085029)
- TGFB1: involved in, ISS

extracellular matrix organization (biological process, GO:0030198)
- IBSP: involved in, ISS
- APP: involved in, ISS

extrinsic apoptotic signaling pathway (biological process, GO:0097191)
- TGFB2: involved in, ISS
- TGFB1: involved in, ISS

extrinsic apoptotic signaling pathway via death domain receptors (biological process, GO:0008625)
- BLOC1S2: involved in, ISS PMID:18188704

eye development (biological process, GO:0001654)
- TGFB2: involved in, ISS

face morphogenesis (biological process, GO:0060325)
- TGFB3: involved in, ISS

fasciculation of sensory neuron axon (biological process, GO:0097155)
- MEGF8: involved in, ISS (occurs in ophthalmic vein)

fatty acid beta-oxidation using acyl-CoA dehydrogenase (biological process, GO:0033539)
- ACADM: involved in, ISS
